GO term: early endosome to late endosome transport
Species: Macaca mulatta
Database: Gene Ontology annotations
Description: The directed movement of substances, in membrane-bounded vesicles, from the early sorting endosomes to the late sorting endosomes.
Identifier: GO:0045022
Parent terms: is a vesicle-mediated transport between endosomal compartments
Aspect: biological process
Evidence codes: IBA biological aspect of ancestor; IEA electronic annotation

Genes annotated directly (7):
- SNX16 (sorting nexin 16): involved in, IBA; IEA
- WDR91 (WD repeat domain 91): involved in, IBA; IEA
- ANKRD27 (ankyrin repeat domain 27): involved in, IBA
- DMXL2 (Dmx like 2): involved in, IBA
- PTPN23 (protein tyrosine phosphatase non-receptor type 23): involved in, IBA; IEA
- DMXL1 (Dmx like 1): involved in, IBA
- FHIP1B (FHF complex subunit HOOK interacting protein 1B): involved in, IEA; IBA

Genes annotated directly: involved in, IEA (14):
EMP2 AKTIP BECN1 HOOK3 PIK3C3 HOOK1 WDR81 PIK3R4 STX8 SNF8 LMTK2 HOOK2 RAB7A ATG14
